Organism: Homo sapiens
Source: ChEA3 tissue library, prostate
Content: genes co-expressed with the factor in samples of this tissue

Co-expressed genes (300):
PSD2, DAZ2, OLIG1, DMRTB1, HMX2, NOXO1, PIK3R5, POU2F3, HMX3, POU2AF2, ISM2, DAZ1, H1-9P, RGS21, SPIB, RP11-529A4.12, HEPACAM2, MFNG, RSPO4, LIN28B, CORO2B, TUBB2B, BMX, COL9A3, IGHV5-78,
RBM38, USP41P, RP11-330H6.5, KCNB2, RGS13, MATK, PDCL2, DPYSL5, ATP2A3, IRAG2, MYBPC2, OGDHL, APOBEC1, RCOR2, AVIL, LZTS1, NMU, DGKI, TRPM5, MIR9-1HG, GNG13, GUCA1A, AVPR2, TMPRSS5, PLA2G4A,
TSPAN12, IL17RB, SH2D6, ACTG1P22, NRTN, HLA-DPB2, MYCN, SMTNL2, HOXA4, HCK, FADS2B, TLX3, HOXC5, ARHGAP4, ALKAL1, CNR1, GNAT3, C6orf15, PRSS29P, ACTL8, TNFSF8, CNPY1, ESX1, C7orf33, TTYH1,
KCNJ4, DRD5P1, TAMALIN, DRD5, DRD5P2, ALOX5, HTR3E, GFI1B, SOX2, CH17-13I23.2, CLPSL2, OLFM3, INSM1, CENPV, NUS1P2, CHAT, NCF4, TMEM108, NKAIN1P1, HOXA2, BNIP5, CNTN6, CCNP, CPB1, UBE2QL1,
HOXC10, RP11-118B18.3, KCNH3, ASCL2, CSK, SCN3A, RP11-358N4.3, DPYSL3, BIK, GRIK2, TUBA1A, SAP25, CCL25, RP11-546B8.6, CRB3P1, UBTFL1, RP11-345F18.1, HOXC11, MSRB1P1, ARHGEF19, RP5-1187M17.10, DAZ4, RP11-540B6.2, KCNIP4, PDE2A,
NEUROG1, PLEKHJ1, SULT4A1, ARNT2, OR13A1, SERPINF2, GPC2, INTS6L, OPCML, REC8, UCP2, OR7E83P, DLL3, RP11-364B14.3, CTD-2545M3.6, HSPA2, RAB33A, AGRP, TRIM53AP, USH1C, LANCL3, CORO7, YWHABP1, ALPK3, RP11-313C15.2,
MT3, PLCB2, ZNF804A, AC006539.2, ABCB9, LIMD2, ENO3, CBFA2T3, AP000349.1, AP000349.2, RP11-331N16.1, DGKZ, SYNGR3, TCP11X2, MORC1, CORO1A, LRRC56, HOXC4, DNAI2, GAS7, RP11-83M16.4, APBA2, OVOL3, CARMIL3, CERK,
RP11-540B6.3, VWDE, TAS1R3, SLC18A3, IGLV7-35, PNMA6A, CENPUP2, CXXC5, SPSB4, LINGO1, DCLK2, AC018641.7, HAUS1P3, COL2A1, TLX1, RPL34P17, HERC2P10, ALLC, PIMREG, PLPP2, IGSF9, KCNH2, SNAI1, CRYBB1, DIRAS2,
ZBTB12, ANO2, PROX1, ST6GALNAC5, ANKRD13B, B4GALNT4, RGS14, HCN4, WSCD1, TAGLN3, RBFOX1, IMP4, RP11-834C11.12, PCBP4, LRRC10B, ATP4A, ACTG1P18, CPSF4L, IGHVII-60-1, TAS2R2, TLR9, ADAM1A, PRSS58, GCK, VMA22,
GOLGA7B, CALHM1, RP11-448K10.1, C16orf86, SOX8, DOK5, TAS2R38, KLHDC7A, SPINDOC, RP9P, PLEKHB1, PLEKHG7, RP5-875O13.7, NXPH4, RP11-165D20.1, COXFA4L2, HOXA3, RP1-172B20.6, HES6, PNMA3, MRPS35P3, TGIF2, GAPDHP73, TMPRSS6, TMEM74B,
PRR15, FAM86GP, EPOP, CBLN1, TTC41P, OR7E116P, RAB11FIP4, SVOPL, MMP11, RP11-326I11.1, VAV1, CNIH2, SPHK2, CSF2RB, TSPOAP1, RASD2, RP11-315O8.1, KCNG2, STAC3, LARGE2, OR5G3, PNMA6B, PDXP, CEACAM19, PAFAH1B3,
KIF1A, FAT3, MACROH2A2, BAX, CLEC17A, NLRP5, RELL2, DUSP15, PLD6, PAK3, SRCIN1, SMARCB1, CASP6, RP11-656G20.1, SALL2, BUB3, SLC32A1, RP11-1137G4.5, IGKV3D-7, KCNQ4, BRAT1, GTF3C5, OLIG3, RP4-738P11.4, RP11-616M22.9

Transcription factor: OLIG2 (oligodendrocyte transcription factor 2)
